Organism: Mus musculus
Source: miEAA, miRTarBase mature

microRNAs (2):
- mmu-miR-511-3p
- mmu-miR-186-5p

microRNA set: Ifi204
